# PMC5752532-oncotarget-08-109436-s004.xlsx-Cancer Vs Normal-up-Influenza A

Organism: Homo sapiens
Source: Enrichr library Rummagene signatures
Set type: gene sets mined from supplementary tables of open-access papers
Resource: https://rummagene.com/

Labelled up (18):
EIF2AK1, EIF2AK2, EIF2S1, IFIH1, IFNGR1, IRF9, MAP2K1, NXT1, NXT2, OAS2, OAS3, PIK3CD, TBK1, TNFRSF10A, TNFRSF10B, TNFRSF10C, TNFRSF10D, TNFSF10

Study: PMC5752532
